Organism: Homo sapiens
Source: DisGeNET, all sources
Class: Neoplastic Process

Score below 0.1, mostly text-mined (12):
BRCA1, TP53, CHEK2, BCL2, BRCA2, CYP19A1, ERBB2, MDM2, MT-CO2, PGR, TARBP2, SMUG1

Disease: Stage III Breast Cancer AJCC v7
UMLS: C3146271
